Organism: Danio rerio
Source: Alliance of Genome Resources disease annotations
Evidence codes: IEA electronic annotation

Associated genes (2):
- hoxc13a (homeobox C13a): implicated via orthology, IEA based on HOXC13 (Hsa)
- hoxc13b (homeobox C13b): implicated via orthology, IEA based on HOXC13 (Hsa)

Disease: ectodermal dysplasia 9
A pure hair and nail ectodermal dysplasia that has material basis in homozygous or compound heterozygous mutation in the HOXC13 gene on chromosome 12q13.13.
Identifier: DOID:0111656
Synonyms: ECTD9; ectodermal dysplasia 9, hair/nail type; HOXC13-related disorder
Parent terms: is a autosomal recessive disease; is a pure hair and nail ectodermal dysplasia
